# Emphysema congenital lobar

Organism: Homo sapiens
Source: Enrichr library Rare Diseases AutoRIF Gene Lists
Set type: genes associated with a disease
Resource: https://amp.pharm.mssm.edu/geneshot/

Genes (12):
- CHIA (chitinase acidic)
- ATM (ATM serine/threonine kinase)
- CPM (carboxypeptidase M)
- MAL (mal, T cell differentiation protein (MAL blood group))
- AUH (AU RNA binding methylglutaconyl-CoA hydratase)
- PAM (peptidylglycine alpha-amidating monooxygenase)
- PROX1 (prospero homeobox 1)
- FLCN (folliculin)
- CD34 (CD34 molecule)
- BCR (BCR activator of RhoGEF and GTPase)
- KY (kyphoscoliosis peptidase)
- POLE (DNA polymerase epsilon, catalytic subunit)
